Regulator: Lmo1 (LIM domain only 1)
Species: Mus musculus
Database: RegNetwork

Targets (6):
Ldb1 Ldb2 Lyl1 Ssbp2 Tal1 Tal2
